TNFRSF21
Homo sapiens, Harmonizome dataset Pathway Commons Protein-Protein Interactions

tumor necrosis factor receptor superfamily, member 21. This gene encodes a member of the tumor necrosis factor receptor superfamily. The encoded protein activates nuclear factor kappa-B and mitogen-activated protein kinase 8 (also called c-Jun N-terminal kinase 1), and induces cell apoptosis. Through its death domain, the encoded receptor interacts with tumor necrosis factor receptor type 1-associated death domain (TRADD) protein, which is known to mediate signal transduction of tumor necrosis factor receptors. Knockout studies in mice suggest that this gene plays a role in T-helper cell activation, and may be involved in inflammation and immune regulation. [provided by RefSeq, Jul 2013] (NCBI Entrez Gene Database, 27242)

Link: http://www.ncbi.nlm.nih.gov/gene/27242
Set type: interacting protein
Association: protein-protein associations from low-throughput or high-throughput protein-protein interaction data
Measurement: association by data aggregation

Genes (18):
ACTG1, ANXA5, APP, CLIP3, DDX25, ELAVL1, HMGCS1, KRT32, MATR3, MAX, MYC, NSD1, OSBP2, PC, STX11, TGM1, TRADD, WASH2P
